Gene list: PMC8740228-Data Sheet 6.xlsx-Up Biological Process-Unnamed 6
Species: Homo sapiens
Database: Enrichr library Rummagene signatures
Study: PMC8740228
Set type: gene sets mined from supplementary tables of open-access papers
Resource: https://rummagene.com/

Labelled up (17):
- ACAA1 (acetyl-CoA acyltransferase 1)
- ALDH1L1 (aldehyde dehydrogenase 1 family member L1)
- APOA1 (apolipoprotein A1)
- BDH2 (3-hydroxybutyrate dehydrogenase 2)
- BLVRA (biliverdin reductase A)
- CORO1C (coronin 1C)
- DPYSL4 (dihydropyrimidinase like 4)
- FERMT2 (FERM domain containing kindlin 2)
- FHL1 (four and a half LIM domains 1)
- GSTM3 (glutathione S-transferase mu 3)
- INPP1 (inositol polyphosphate-1-phosphatase)
- MPI (mannose phosphate isomerase)
- PEA15 (proliferation and apoptosis adaptor protein 15)
- PGM2L1 (phosphoglucomutase 2 like 1)
- PLEC (plectin)
- PSMC3 (proteasome 26S subunit, ATPase 3)
- PTPN11 (protein tyrosine phosphatase non-receptor type 11)
